RBBP7 (Homo sapiens): relations recorded in curated interaction databases

RBBP7 interacts with AAR2 (BioGRID) [PMID 28515276]; ABCE1 (BioGRID) [PMID 25659154]; ACACA (BioGRID) [PMID 37689310]; ACACB (BioGRID) [PMID 37689310]; ACTC1 (BioGRID) [PMID 30890647]; ACTL6A (BioGRID) [PMID 35831314]; ACTN4 (BioGRID) [PMID 35831314]; ADRM1 (BioGRID) [PMID 35831314]; ADSS2 (BioGRID) [PMID 22863883]; AEBP2 (IntAct/DIP/BioGRID) [PMID 20075857, 26186194, 27705803, 28514442, 33961781]; AHCYL1 (BioGRID) [PMID 35831314]; AIM2 (IntAct/BioGRID) [PMID 25665578]; ANG (IntAct) [PMID 28777577]; ANKHD1 (BioGRID) [PMID 35831314]; ANLN (BioGRID) [PMID 31586073]; APPL1 (IntAct/BioGRID/HPRD) [PMID 15016378, 19686092]; APPL2 (IntAct/BioGRID/HPRD) [PMID 15016378]; ARAF (BioGRID) [PMID 29777862]; ARAP3 (BioGRID) [PMID 37689310]; ARGLU1 (BioGRID) [PMID 37689310]; ARHGAP19 (IntAct/BioGRID) [PMID 32203420]; ARHGAP25 (IntAct/BioGRID) [PMID 32203420]; ARID1A (BioGRID) [PMID 35831314]; ARID4A (IntAct/BioGRID) [PMID 11283269, 26186194, 28514442, 33961781, 35831314]; ARID4B (IntAct/BioGRID) [PMID 26186194, 28514442, 33961781, 35831314, 37689310].
RBBP7 interacts with ASAH1 (BioGRID) [PMID 35831314]; ASF1A (IntAct/BioGRID) [PMID 22407294, 24981860, 26496610, 27705803, 28514442, 33961781]; ASF1B (IntAct/BioGRID) [PMID 20953179, 24981860, 27705803, 28514442, 33961781, 37689310]; ASH2L (DIP/BioGRID/HPRD) [PMID 12670868, 22231400, 35831314]; ATG10 (IntAct/BioGRID) [PMID 20562859]; ATG16L1 (BioGRID) [PMID 30196744]; BAG1 (BioGRID) [PMID 34428256]; BAG5 (BioGRID) [PMID 32850835]; BAHCC1 (IntAct/BioGRID) [PMID 26186194, 28514442, 33961781]; BANF1 (BioGRID) [PMID 19759913]; BAP1 (IntAct/BioGRID) [PMID 19615732, 29686263, 32509391, 34591877, 35446349]; BAZ1A (BioGRID) [PMID 35831314]; BAZ2B (BioGRID) [PMID 37689310]; BCAP31 (BioGRID) [PMID 35831314]; BCL11A (IntAct/BioGRID) [PMID 26186194, 27705803, 28514442, 29263092, 33961781]; BCL11B (BioGRID) [PMID 16091750, 33961781]; BCL2L14 (IntAct/BioGRID) [PMID 30833792]; BEND3 (BioGRID) [PMID 37689310]; BIRC6 (BioGRID) [PMID 37689310]; BPTF (IntAct/BioGRID) [PMID 14609955, 24981860, 26186194, 28514442, 33961781, 35831314]; BRCA1 (BIND/BioGRID) [PMID 10220405, 11394910, 11746496]; BRD4 (BioGRID) [PMID 31239290, 32416067, 35987950]; BRMS1 (IntAct/BioGRID/HPRD) [PMID 14581478, 15451426, 26186194, 27705803, 28514442, 33961781]; BRMS1L (IntAct/BioGRID/HPRD) [PMID 15451426, 26186194, 27705803, 28514442, 33961781]; BTF3 (BioGRID) [PMID 33644029].
RBBP7 interacts with BUB3 (BioGRID) [PMID 31911655]; C17orf49 (BioGRID) [PMID 20850016, 24981860, 26186194]; C1orf116 (BioGRID) [PMID 37689310]; C1orf122 (IntAct/BioGRID) [PMID 26186194, 28514442, 33961781]; CAPN1 (BioGRID) [PMID 37689310]; CBX5 (IntAct/BioGRID) [PMID 20562864]; CCDC71 (IntAct/BioGRID) [PMID 26186194, 28514442, 33961781]; CCDC8 (IntAct/BioGRID) [PMID 26186194, 28514442, 33961781]; CCDC88A (BioGRID) [PMID 37689310]; CCNF (BioGRID) [PMID 33729478, 36114006]; CCT2 (BioGRID) [PMID 37689310]; CCT4 (BioGRID) [PMID 37689310]; CCT5 (BioGRID) [PMID 37689310]; CCT6A (BioGRID) [PMID 37689310]; CCT7 (BioGRID) [PMID 37689310]; CD8A (HPRD) [PMID 9790534]; CD9 (BioGRID) [PMID 35831314]; CDAN1 (BioGRID) [PMID 24981860]; CDC25A (BioGRID) [PMID 28675297]; CDC5L (IntAct/BioGRID) [PMID 20467437]; CDIN1 (BioGRID) [PMID 24981860]; CDK11A (BioGRID) [PMID 36736316]; CDK11B (BioGRID) [PMID 36736316]; CDK2AP1 (IntAct/BioGRID) [PMID 20523938, 24981860, 25123934, 26186194, 26496610, 27705803 and 2 more]; CDK2AP2 (BioGRID) [PMID 33283408].
RBBP7 interacts with CDK9 (HPRD) [PMID 17255935]; CENPA (IntAct/DIP/BioGRID) [PMID 20080577, 34079125]; CENPE (BioGRID) [PMID 37689310]; CFTR (IntAct) [PMID 36012204]; CHAF1A (DIP) [PMID 20080577]; CHAF1B (DIP) [PMID 20080577]; CHD3 (IntAct/DIP/BioGRID/HPRD) [PMID 12705869, 22939629, 25150861, 26186194, 27705803, 28514442 and 4 more]; CHD4 (IntAct/DIP/BioGRID/HPRD) [PMID 9790534, 12493763, 22939629, 25150861, 25247294, 26186194 and 5 more]; CHD5 (IntAct/BioGRID) [PMID 25247294, 26186194, 28514442, 33961781]; CHMP4A (BioGRID) [PMID 22863883]; CHRAC1 (BioGRID) [PMID 22863883]; CIC (BioGRID) [PMID 29844126]; CIT (BioGRID) [PMID 31586073]; COPS2 (BioGRID) [PMID 35831314]; CPSF2 (BioGRID) [PMID 35831314]; CREBBP (BioGRID) [PMID 10866654]; CRYAA (BioGRID) [PMID 24453475]; CSNK2A1 (BioGRID) [PMID 35271311, 36736316]; CSNK2A2 (BioGRID) [PMID 35271311, 36736316]; CSNK2A3 (BioGRID) [PMID 36736316]; CTBP1 (IntAct) [PMID 31041561]; CTCF (BioGRID) [PMID 35831314]; CUL3 (BioGRID) [PMID 35563538]; CUL4A (BioGRID) [PMID 17079684, 25795299, 31911655]; CUL4B (BioGRID) [PMID 25795299, 29738775].
RBBP7 interacts with DAXX (IntAct/BioGRID) [PMID 24981860]; DCAF4 (BioGRID) [PMID 37689310]; DCD (BioGRID) [PMID 37689310]; DCK (BioGRID) [PMID 22863883]; DDA1 (BioGRID) [PMID 37689310]; DDB1 (IntAct/BioGRID) [PMID 23238014, 25795299, 29738775, 31911655, 34026424, 35831314]; DDRGK1 (BioGRID) [PMID 32807901]; DDX17 (DIP) [PMID 20080577]; DDX3X (DIP) [PMID 20080577]; DDX5 (DIP) [PMID 20080577]; DHRS2 (BioGRID) [PMID 37689310]; DHX30 (HPRD) [PMID 17255935]; DLD (IntAct/BioGRID) [PMID 29128334]; DNAJA1 (BioGRID) [PMID 35831314]; DNAJA2 (BioGRID) [PMID 35831314]; DNMT1 (BioGRID) [PMID 28143904]; DNMT3B (BioGRID) [PMID 23708667]; DOCK7 (IntAct/BioGRID) [PMID 32203420]; DOT1L (BioGRID) [PMID 35850772]; DPY30 (DIP) [PMID 22231400]; DSC1 (BioGRID) [PMID 37689310]; DSP (DIP) [PMID 20080577]; DUX4 (IntAct/BioGRID) [PMID 26816005]; DYNC1I2 (BioGRID) [PMID 35831314]; EAF2 (BioGRID) [PMID 24727455].
RBBP7 interacts with EED (IntAct/DIP/BioGRID) [PMID 12435631, 20075857, 24981860, 26186194, 26496610, 27705803 and 2 more]; EEF1G (BioGRID) [PMID 35831314]; EFTUD2 (BioGRID) [PMID 28515276, 35831314]; EGLN3 (BioGRID) [PMID 26972000]; EIF3A (HPRD) [PMID 9790534]; EIF4A1 (DIP) [PMID 20080577]; EML4 (BioGRID) [PMID 35831314]; EMSY (BioGRID) [PMID 24981860, 26841866, 33961781]; EP300 (BioGRID) [PMID 30110629]; EP400 (BioGRID) [PMID 37689310]; EPOP (IntAct/BioGRID) [PMID 27705803, 33961781]; ERCC6 (BioGRID) [PMID 31722399]; ESCO2 (BioGRID) [PMID 30779731]; ESR1 (IntAct/BioGRID) [PMID 18577416, 21182205, 23403292, 31527615]; ESR2 (BioGRID) [PMID 29509190]; EZH1 (IntAct/DIP/BioGRID) [PMID 20075857, 24981860, 27705803, 33961781]; EZH2 (IntAct/DIP/BioGRID) [PMID 20075857, 24457600, 24981860, 26186194, 26496610, 27634302 and 4 more]; FANCD2 (BioGRID) [PMID 31180492]; FBLN5 (HPRD) [PMID 12493763]; FBXW7 (BioGRID) [PMID 33658012]; FLII (BioGRID) [PMID 35831314]; FLNA (DIP/BioGRID) [PMID 20080577, 37689310]; FN3KRP (BioGRID) [PMID 37689310]; FNBP1 (BioGRID) [PMID 35831314]; FOXC1 (BioGRID) [PMID 34551306].
RBBP7 interacts with FOXK1 (IntAct/BioGRID) [PMID 26186194, 28514442, 33961781]; FOXK2 (IntAct/BioGRID) [PMID 26186194, 27773593, 28514442, 33961781]; FSCN1 (BioGRID) [PMID 37689310]; GAPDH (BioGRID) [PMID 37689310]; GATA4 (BioGRID) [PMID 35182466]; GATAD1 (IntAct/BioGRID) [PMID 20850016, 24981860, 26186194, 26496610, 26841866, 28514442 and 1 more]; GATAD2A (IntAct/DIP/BioGRID) [PMID 16738318, 22939629, 24981860, 25150861, 26186194, 27705803 and 4 more]; GATAD2B (IntAct/DIP/BioGRID) [PMID 11756549, 16738318, 24981860, 25150861, 26186194, 27705803 and 4 more]; GFUS (BioGRID) [PMID 22863883]; GNL3 (BioGRID) [PMID 26344197]; GNS (BioGRID) [PMID 35831314]; GOLGA4 (BioGRID) [PMID 35831314]; GRB2 (IntAct) [PMID 12577067]; GSE1 (BioGRID) [PMID 35831314]; GTF2I (BioGRID/HPRD) [PMID 12493763, 35831314]; H1-0 (BioGRID) [PMID 37689310]; H2AC20 (BioGRID) [PMID 9427644]; H2AZ1 (BioGRID) [PMID 35271311]; H2BC21 (BioGRID) [PMID 35271311]; H3-3A (IntAct/BioGRID) [PMID 18485871, 27705803, 33961781, 35831314, 36089195]; H3-3B (IntAct/BioGRID) [PMID 18485871, 27705803, 33961781, 35831314, 36089195]; H3-4 (BioGRID) [PMID 15601853, 20953179, 23281010]; H3C1 (IntAct/DIP/BioGRID) [PMID 16622419, 19410544, 20080577, 25330109, 26527279, 29263092 and 2 more]; H3C10 (IntAct/DIP/BioGRID) [PMID 16622419, 19410544, 20080577, 25330109, 26527279, 29263092 and 2 more]; H3C11 (IntAct/DIP/BioGRID) [PMID 16622419, 19410544, 20080577, 25330109, 26527279, 29263092 and 2 more].
RBBP7 interacts with H3C12 (IntAct/DIP/BioGRID) [PMID 16622419, 19410544, 20080577, 25330109, 26527279, 29263092 and 2 more]; H3C13 (IntAct/BioGRID) [PMID 18485871, 29104064]; H3C14 (IntAct/BioGRID) [PMID 18485871, 29104064]; H3C15 (IntAct/BioGRID) [PMID 18485871, 29104064]; H3C2 (IntAct/DIP/BioGRID) [PMID 16622419, 19410544, 20080577, 25330109, 26527279, 29263092 and 2 more]; H3C3 (IntAct/DIP/BioGRID) [PMID 16622419, 19410544, 20080577, 25330109, 26527279, 29263092 and 2 more]; H3C4 (IntAct/DIP/BioGRID) [PMID 16622419, 19410544, 20080577, 25330109, 26527279, 29263092 and 2 more]; H3C6 (IntAct/DIP/BioGRID) [PMID 16622419, 19410544, 20080577, 25330109, 26527279, 29263092 and 2 more]; H3C7 (IntAct/DIP/BioGRID) [PMID 16622419, 19410544, 20080577, 25330109, 26527279, 29263092 and 2 more]; H3C8 (IntAct/DIP/BioGRID) [PMID 16622419, 19410544, 20080577, 25330109, 26527279, 29263092 and 2 more]; H4C1 (IntAct/DIP/BioGRID) [PMID 9427644, 18571423, 19862764, 20953179, 28514442, 29104064 and 2 more]; H4C11 (IntAct/DIP/BioGRID) [PMID 9427644, 18571423, 19862764, 20953179, 28514442, 29104064 and 2 more]; H4C12 (IntAct/DIP/BioGRID) [PMID 9427644, 18571423, 19862764, 20953179, 28514442, 29104064 and 2 more]; H4C13 (IntAct/DIP/BioGRID) [PMID 9427644, 18571423, 19862764, 20953179, 28514442, 29104064 and 2 more]; H4C14 (IntAct/DIP/BioGRID) [PMID 9427644, 18571423, 19862764, 20953179, 28514442, 29104064 and 2 more]; H4C15 (IntAct/DIP/BioGRID) [PMID 9427644, 18571423, 19862764, 20953179, 28514442, 29104064 and 2 more]; H4C16 (IntAct/DIP/BioGRID) [PMID 9427644, 18571423, 19862764, 20953179, 28514442, 29104064 and 2 more]; H4C2 (IntAct/DIP/BioGRID) [PMID 9427644, 18571423, 19862764, 20953179, 28514442, 29104064 and 2 more]; H4C3 (IntAct/DIP/BioGRID) [PMID 9427644, 18571423, 19862764, 20953179, 28514442, 29104064 and 2 more]; H4C4 (IntAct/DIP/BioGRID) [PMID 9427644, 18571423, 19862764, 20953179, 28514442, 29104064 and 2 more]; H4C5 (IntAct/DIP/BioGRID) [PMID 9427644, 18571423, 19862764, 20953179, 28514442, 29104064 and 2 more]; H4C6 (IntAct/DIP/BioGRID) [PMID 9427644, 18571423, 19862764, 20953179, 28514442, 29104064 and 2 more]; H4C8 (IntAct/DIP/BioGRID) [PMID 9427644, 18571423, 19862764, 20953179, 28514442, 29104064 and 2 more]; H4C9 (IntAct/DIP/BioGRID) [PMID 9427644, 18571423, 19862764, 20953179, 28514442, 29104064 and 2 more]; HAT1 (IntAct/DIP/BioGRID) [PMID 20080577, 20953179, 22939629, 24981860, 26186194, 26344197 and 5 more].
RBBP7 interacts with HBP1 (BioGRID) [PMID 29911972]; HCFC1 (IntAct/BioGRID/HPRD) [PMID 12670868, 35831314]; HDAC1 (IntAct/DIP/BioGRID/HPRD) [PMID 9150135, 9790534, 9885572, 10444591, 10471499, 11102443 and 25 more]; HDAC2 (IntAct/DIP/BioGRID/HPRD) [PMID 9150135, 9790534, 9885572, 11784859, 12493763, 12670868 and 20 more]; HDAC3 (HPRD) [PMID 17255935]; HDAC5 (BioGRID) [PMID 21081666]; HEXIM1 (BioGRID/HPRD) [PMID 12670868, 29845934]; HIRA (BioGRID) [PMID 24981860]; HIVEP1 (BioGRID) [PMID 37689310]; HJURP (IntAct/DIP/BioGRID) [PMID 20080577]; HLA-B (IntAct) [PMID 17353931]; HMG20A (IntAct/BioGRID) [PMID 26496610]; HMG20B (BioGRID/HPRD) [PMID 12493763, 35831314]; HMGA1 (BioGRID) [PMID 35271311]; HNRNPH1 (BioGRID) [PMID 26760575]; HNRNPU (DIP) [PMID 20080577]; HNRNPUL2 (BioGRID) [PMID 35831314]; HSD17B10 (IntAct/BioGRID) [PMID 29128334]; HSP90AA1 (BioGRID/HPRD) [PMID 12670868, 35831314]; HSPA1A (HPRD) [PMID 12670868]; HSPA1B (HPRD) [PMID 12670868]; HSPA4 (BioGRID) [PMID 35831314]; HSPA5 (BioGRID) [PMID 35831314]; HSPA8 (BioGRID/HPRD) [PMID 12670868, 35831314]; HSPE1 (BioGRID) [PMID 22863883].
RBBP7 interacts with HTR4 (HPRD) [PMID 12493763]; HUWE1 (BioGRID) [PMID 25147182, 29738775]; IDH1 (BioGRID) [PMID 22863883]; IKBKE (IntAct) [PMID 17353931]; IKZF1 (BioGRID) [PMID 30760870, 35583604]; IKZF3 (BioGRID) [PMID 30760870, 35583604]; ILK (IntAct/BioGRID) [PMID 23455922]; ING1 (IntAct/BioGRID/HPRD) [PMID 11784859, 15451426, 26186194, 28514442, 33961781, 35831314]; ING2 (IntAct/BioGRID) [PMID 16387653, 26186194, 28514442, 33961781]; IQGAP1 (BioGRID) [PMID 35831314]; ITFG1 (BioGRID) [PMID 25437307]; JARID2 (IntAct/DIP/BioGRID) [PMID 20075857, 27705803]; JUN (IntAct) [PMID 25609649]; KDM1A (IntAct/DIP/BioGRID/HPRD) [PMID 12493763, 19497860, 19703393, 21937684, 35831314]; KDM5A (IntAct/BioGRID) [PMID 24981860, 26186194, 28514442, 33961781]; KDM5B (BioGRID) [PMID 21937684]; KEAP1 (BioGRID) [PMID 37689310]; KIF20A (BioGRID) [PMID 31586073]; KMT2A (BioGRID) [PMID 12453419]; KNL1 (BioGRID) [PMID 37689310]; KPNA2 (IntAct) [PMID 28179136]; KPNA6 (IntAct/BioGRID) [PMID 27705803]; LACC1 (IntAct) [PMID 27478939]; LARP7 (BioGRID) [PMID 29845934]; LCOR (IntAct/BioGRID) [PMID 24981860, 27705803, 33961781].
RBBP7 interacts with LGALS1 (BioGRID) [PMID 37689310]; LIN9 (IntAct/BioGRID) [PMID 24981860, 26186194, 28514442, 33961781]; LMNA (BioGRID) [PMID 30419336]; LMO7 (DIP) [PMID 20080577]; LRPPRC (BioGRID) [PMID 35831314]; LRRFIP1 (BioGRID) [PMID 35831314]; LRRK2 (IntAct) [PMID 23075850, 31046837]; LSM4 (BioGRID) [PMID 27247266]; LUC7L2 (BioGRID) [PMID 35831314, 37689310]; LUC7L3 (BioGRID) [PMID 37689310]; MAD2L2 (BioGRID) [PMID 30154076]; MAP1B (BioGRID) [PMID 35831314]; MAP2K3 (IntAct/BioGRID) [PMID 31980649]; MAPT (BioGRID) [PMID 36634849]; MBD2 (IntAct/BioGRID/HPRD) [PMID 9790534, 11297506, 24981860, 26186194, 27705803, 28514442 and 2 more]; MBD3 (IntAct/BioGRID/HPRD) [PMID 9790534, 10444591, 12705869, 22939629, 24981860, 25123934 and 6 more]; MBD3L1 (IntAct/BioGRID/HPRD) [PMID 15456747, 26186194, 28514442, 33961781]; MBD3L2 (BioGRID) [PMID 15701600, 33961781]; MECOM (BioGRID) [PMID 30462309]; MEN1 (BioGRID) [PMID 35850772]; METTL14 (IntAct/BioGRID) [PMID 29507755]; METTL3 (IntAct/BioGRID) [PMID 29507755]; MIS18A (IntAct) [PMID 17199038]; MORF4L1 (IntAct/BioGRID) [PMID 17573780, 20332121, 24981860, 26186194, 28514442, 33961781]; MORF4L2 (BioGRID) [PMID 17573780, 20332121].
RBBP7 interacts with MRGBP (BioGRID) [PMID 17573780]; MSTO1 (BioGRID) [PMID 37689310]; MTA1 (IntAct/DIP/BioGRID/HPRD) [PMID 12493763, 12920132, 15456747, 18067919, 24981860, 25150861 and 8 more]; MTA2 (IntAct/DIP/BioGRID/HPRD) [PMID 9790534, 10444591, 11297506, 12493763, 12705869, 12920132 and 17 more]; MTA3 (IntAct/DIP/BioGRID/HPRD) [PMID 12705869, 21258344, 24981860, 25150861, 26028330, 26186194 and 4 more]; MTF2 (IntAct/BioGRID) [PMID 24981860, 26186194, 27705803, 28514442, 33961781]; MYBBP1A (HPRD) [PMID 17255935]; MYC (BioGRID) [PMID 36424410]; MYCBP2 (BioGRID) [PMID 37689310]; MYG1 (BioGRID) [PMID 22863883]; MYH9 (BioGRID) [PMID 35831314]; NAA40 (BioGRID) [PMID 33916271]; NACC2 (BioGRID) [PMID 22926524]; NASP (IntAct/DIP/BioGRID) [PMID 20080577, 26496610, 35831314]; NBEAL2 (IntAct) [PMID 29187380]; NCAPD2 (BioGRID) [PMID 35831314]; NCAPG (BioGRID) [PMID 35831314]; NCAPH (BioGRID) [PMID 35831314]; NCF1 (IntAct/BioGRID) [PMID 30833792]; NCOR1 (HPRD) [PMID 17255935]; NCOR2 (BioGRID) [PMID 37689310]; NFKB2 (BioGRID) [PMID 35831314]; NINL (BioGRID) [PMID 26485645]; NKX3-2 (BioGRID) [PMID 14612411]; NLRP3 (IntAct/BioGRID) [PMID 26496610].
RBBP7 interacts with NME1 (BioGRID) [PMID 22863883]; NME2 (IntAct) [PMID 17353931]; NPAT (IntAct/BioGRID) [PMID 26186194, 28514442, 33961781, 37689310]; NPM1 (DIP) [PMID 20080577]; NR1I2 (BioGRID) [PMID 24438055]; NR2C1 (BioGRID) [PMID 21670149]; NR2C2 (BioGRID) [PMID 30463901]; NR2E3 (HPRD) [PMID 17255935]; NUCKS1 (BioGRID) [PMID 35271311]; NUPR1 (BioGRID) [PMID 32780723]; OGT (BioGRID) [PMID 32994395, 35831314]; OXCT1 (BioGRID) [PMID 22863883]; P2RY6 (IntAct/BioGRID) [PMID 30833792]; PAK4 (IntAct) [PMID 29100370]; PARK7 (IntAct/BioGRID) [PMID 20127688]; PARP1 (DIP) [PMID 20080577]; PAXIP1 (BioGRID) [PMID 22990118]; PCCB (BioGRID) [PMID 37689310]; PCNT (BioGRID) [PMID 17626165]; PDIA6 (BioGRID) [PMID 37689310]; PFDN5 (BioGRID) [PMID 37689310]; PFDN6 (IntAct/BioGRID) [PMID 27705803, 37689310]; PHF1 (IntAct/BioGRID) [PMID 18285464, 18385154, 24981860, 27705803, 29846670, 33961781]; PHF12 (IntAct/BioGRID) [PMID 24981860, 26186194, 26496610, 26841866, 28514442, 33961781]; PHF19 (IntAct/BioGRID) [PMID 23104054, 27705803, 33961781].
RBBP7 interacts with PHF20L1 (IntAct/BioGRID) [PMID 26186194, 28514442, 37689310]; PHF23 (BioGRID) [PMID 35831314]; PHF6 (BioGRID) [PMID 22720776]; PIMREG (IntAct/DIP) [PMID 18757745]; PINK1 (BioGRID) [PMID 31300519]; PLEKHA4 (BioGRID) [PMID 31091453]; POLH (BioGRID) [PMID 37689310]; PPL (BioGRID) [PMID 37689310]; PPP1CC (BioGRID) [PMID 30344098]; PPP2R2A (BioGRID) [PMID 35831314, 37689310]; PPP4R3A (BioGRID) [PMID 35831314]; PPP6R3 (BioGRID) [PMID 35831314]; PRC1 (BioGRID) [PMID 31586073]; PRDM16 (BioGRID) [PMID 30462309]; PRDX2 (BioGRID) [PMID 37689310]; PRKAA2 (BioGRID) [PMID 28143904]; PRKDC (DIP) [PMID 20080577]; PRKN (BioGRID) [PMID 35256949, 35509820, 35987950]; PRMT1 (BioGRID) [PMID 34728620, 35831314]; PRMT5 (BioGRID) [PMID 35831314]; PRPF38B (BioGRID) [PMID 37689310]; PRPF40A (BioGRID) [PMID 35831314]; PSMA1 (BioGRID) [PMID 35831314]; PSMA3 (BioGRID) [PMID 35831314]; PSMA5 (BioGRID) [PMID 34831298].
RBBP7 interacts with PSMB6 (BioGRID) [PMID 35831314]; PSMB7 (BioGRID) [PMID 35831314]; PSMC1 (BioGRID) [PMID 35831314]; PSMD1 (BioGRID) [PMID 35831314]; PSMD2 (BioGRID) [PMID 35831314]; PSMD3 (BioGRID) [PMID 35831314]; PSMD6 (BioGRID) [PMID 35831314]; PTMS (BioGRID) [PMID 22863883]; PTPN7 (BioGRID) [PMID 28675297]; PWWP2A (IntAct/BioGRID) [PMID 27705803, 33961781]; PWWP2B (BioGRID) [PMID 33961781]; PYHIN1 (IntAct/BioGRID) [PMID 25665578]; RACK1 (BioGRID) [PMID 37689310]; RAD18 (BioGRID) [PMID 27377895]; RAD21 (BioGRID) [PMID 35831314]; RAN (BioGRID) [PMID 35831314]; RB1 (BIND/BioGRID/HPRD) [PMID 2005966, 7503932, 10220405, 11283269]; RBBP4 (IntAct/DIP/BioGRID/HPRD) [PMID 9150135, 9790534, 11784859, 12493763, 12670868, 12705869 and 19 more]; RBBP5 (DIP/BioGRID) [PMID 22231400, 35831314]; RBL1 (HPRD) [PMID 17255935]; RBM11 (BioGRID) [PMID 37689310]; RBM39 (BioGRID) [PMID 28302793, 37689310]; RBM45 (IntAct/BioGRID) [PMID 26979993]; RBP1 (HPRD) [PMID 15451426]; RC3H1 (BioGRID) [PMID 30209976].
RBBP7 interacts with RCOR1 (IntAct/BioGRID/HPRD) [PMID 12493763, 19703393, 35831314]; RECQL4 (BioGRID) [PMID 29229926]; REST (BioGRID) [PMID 27976729]; RICTOR (BioGRID) [PMID 35973513]; RIOK1 (BioGRID) [PMID 21081503]; RNF113A (BioGRID) [PMID 35819319]; RNF4 (BioGRID) [PMID 29180619]; RPL11 (BioGRID) [PMID 35831314]; RPL13A (BioGRID) [PMID 37689310]; RPL23 (BioGRID) [PMID 37689310]; RPL26 (BioGRID) [PMID 37689310]; RPL27A (BioGRID) [PMID 37689310]; RPL3 (BioGRID) [PMID 37689310]; RPL39 (IntAct/BioGRID) [PMID 27705803]; RPL5 (BioGRID) [PMID 37689310]; RPL7A (BioGRID) [PMID 37689310]; RPS14 (BioGRID) [PMID 37689310]; RPS3 (BioGRID) [PMID 37689310]; RPS4X (BioGRID) [PMID 37689310]; RPS6KB2 (BioGRID) [PMID 25324306]; RPS7 (BioGRID) [PMID 37689310]; RUVBL1 (DIP/BioGRID) [PMID 20080577, 35831314]; RUVBL2 (DIP/BioGRID) [PMID 20080577, 35831314]; SAFB (BioGRID) [PMID 35831314]; SALL1 (IntAct/BioGRID) [PMID 26186194, 28514442, 33961781, 34795231].
RBBP7 interacts with SALL2 (BioGRID) [PMID 21228219]; SAP130 (IntAct/BioGRID) [PMID 26186194, 28514442, 33961781, 35831314]; SAP18 (BioGRID/HPRD) [PMID 9150135, 35831314]; SAP25 (BioGRID) [PMID 16449650]; SAP30 (IntAct/BioGRID/HPRD) [PMID 9150135, 9651585, 9790534, 10444591, 11283269, 11784859 and 8 more]; SAP30L (IntAct/BioGRID) [PMID 26186194, 27705803, 28514442, 33961781]; SFN (IntAct/BioGRID) [PMID 36931259]; SHPRH (IntAct/BioGRID) [PMID 26186194, 28514442, 33961781]; SIN3A (IntAct/BioGRID/HPRD) [PMID 9651585, 9790534, 11784859, 12453419, 12493763, 12670868 and 9 more]; SIN3B (IntAct/BioGRID/HPRD) [PMID 12670868, 24981860, 26186194, 26496610, 27705803, 28514442 and 1 more]; SINHCAF (IntAct/BioGRID) [PMID 22865885, 26186194, 27705803, 28514442, 33961781]; SIRT1 (BioGRID) [PMID 34163012, 35831314]; SIRT6 (BioGRID) [PMID 24169447]; SIRT7 (BioGRID) [PMID 22586326, 28886238]; SMARCA1 (IntAct/BioGRID) [PMID 14609955, 26186194, 28514442, 33961781]; SMARCA2 (BioGRID) [PMID 12453419, 35831314]; SMARCA4 (BioGRID/HPRD) [PMID 11784859, 35831314]; SMARCA5 (IntAct/BioGRID) [PMID 26186194, 28514442, 33961781, 35831314]; SMARCB1 (BioGRID) [PMID 35831314]; SMARCC1 (BioGRID/HPRD) [PMID 11784859, 35831314]; SMARCC2 (BioGRID) [PMID 35831314]; SMC1A (BioGRID) [PMID 35831314]; SMC2 (BioGRID) [PMID 35831314]; SMC3 (BioGRID) [PMID 35831314]; SMC4 (BioGRID) [PMID 35831314].
RBBP7 interacts with SNRNP35 (HPRD) [PMID 12493763]; SNRPD2 (BioGRID) [PMID 35831314]; SNW1 (IntAct/BioGRID) [PMID 20467437]; SOX2 (BioGRID) [PMID 21532573]; SP1 (BioGRID) [PMID 25885317, 35831314]; SPAG9 (BioGRID) [PMID 35831314]; SPANXN4 (BioGRID) [PMID 33961781]; SPEN (BioGRID) [PMID 37689310]; SRSF7 (BioGRID) [PMID 37689310]; STAG1 (BioGRID) [PMID 35831314]; STAG2 (BioGRID) [PMID 35831314]; STRAP (BioGRID) [PMID 35831314]; SUDS3 (IntAct/BioGRID) [PMID 26186194, 28514442, 33961781, 35831314]; SUMO2 (BioGRID) [PMID 19394292]; SUV39H1 (BioGRID/HPRD) [PMID 11788710]; SUZ12 (IntAct/DIP/BioGRID) [PMID 12435631, 20075857, 24457600, 24981860, 26186194, 27634302 and 7 more]; SYMPK (BioGRID) [PMID 35831314]; TAF6 (BioGRID) [PMID 12453419, 35831314]; TAL1 (IntAct/DIP/BioGRID) [PMID 19497860]; TBC1D2 (BioGRID) [PMID 37689310]; TBL3 (HPRD) [PMID 17255935]; TCF20 (IntAct/BioGRID) [PMID 26496610, 37689310]; TCOF1 (BioGRID) [PMID 37689310]; TCP1 (BioGRID) [PMID 37689310]; TFAM (BioGRID) [PMID 35831314].
RBBP7 interacts with TGIF2LX (BioGRID) [PMID 33961781]; THOP1 (BioGRID) [PMID 22863883]; THRAP3 (BioGRID) [PMID 35831314]; TIPARP (BioGRID) [PMID 35439318]; TLK2 (BioGRID) [PMID 24981860]; TNIP2 (BioGRID) [PMID 27609421]; TNPO1 (BioGRID) [PMID 35831314]; TNRC18 (BioGRID) [PMID 33961781]; TOPORS (BioGRID) [PMID 17803295]; TP53 (BioGRID) [PMID 23443559]; TPT1 (BioGRID) [PMID 28846114]; TRAF6 (IntAct) [PMID 17353931]; TRIM14 (BioGRID) [PMID 29053956]; TRIM28 (BioGRID) [PMID 25882849, 32068487]; TRIM31 (BioGRID) [PMID 34650049]; TRIM67 (BioGRID) [PMID 36215168]; TTC28 (BioGRID) [PMID 37689310]; TUBA1B (BioGRID) [PMID 35831314]; TUBA1C (IntAct/BioGRID) [PMID 27705803]; TWIST1 (BioGRID) [PMID 20714342]; TXNDC12 (BioGRID) [PMID 37689310]; U2AF2 (BioGRID) [PMID 35831314]; UBE2M (BioGRID) [PMID 28581483]; UBE2O (BioGRID) [PMID 36273042]; UBN1 (BioGRID) [PMID 24981860].
RBBP7 interacts with UBN2 (BioGRID) [PMID 24981860]; UFL1 (BioGRID) [PMID 32807901]; USF1 (BioGRID) [PMID 17846119]; USP11 (BioGRID) [PMID 31504778]; USP15 (BioGRID) [PMID 35831314]; USP43 (BioGRID) [PMID 30135474]; VARS1 (BioGRID) [PMID 35831314]; VAT1 (BioGRID) [PMID 35831314]; VHL (BioGRID) [PMID 21942715]; VIRMA (BioGRID) [PMID 29507755]; VPS13C (BioGRID) [PMID 37689310]; WDR1 (BioGRID) [PMID 22863883]; WDR5 (DIP/BioGRID) [PMID 22231400, 35831314]; WDR76 (BioGRID) [PMID 31353912]; WDR77 (BioGRID) [PMID 28977470]; WRAP53 (BioGRID) [PMID 22939629]; XPO7 (BioGRID) [PMID 37689310]; XRCC5 (DIP) [PMID 20080577]; XRCC6 (DIP) [PMID 20080577]; YAP1 (BioGRID) [PMID 25796446]; YBX3 (BioGRID) [PMID 35831314]; ZBTB2 (IntAct/BioGRID) [PMID 26186194, 28514442, 33301849, 33961781]; ZBTB38 (BioGRID) [PMID 29490077]; ZBTB7A (BioGRID) [PMID 26446488]; ZBTB7B (BioGRID) [PMID 35831314].
RBBP7 interacts with ZC3H18 (BioGRID) [PMID 29298432]; ZEB2 (BioGRID) [PMID 18182442]; ZFPM2 (BioGRID) [PMID 18067919]; ZGPAT (IntAct/BioGRID) [PMID 19644445, 24116224]; ZHX1 (BioGRID) [PMID 37689310]; ZHX2 (BioGRID) [PMID 37689310]; ZMYM2 (BioGRID/HPRD) [PMID 12493763, 35831314]; ZMYM3 (BioGRID/HPRD) [PMID 12493763, 35831314]; ZMYND8 (IntAct/BioGRID) [PMID 25593309, 26496610, 31753913]; ZNF219 (IntAct/BioGRID) [PMID 26186194, 28514442, 33961781]; ZNF296 (IntAct/BioGRID) [PMID 27705803]; ZNF335 (IntAct) [PMID 19131338]; ZNF423 (IntAct/BioGRID) [PMID 26186194, 28514442, 33961781]; ZNF462 (BioGRID) [PMID 37689310]; ZNF512B (IntAct/BioGRID) [PMID 26186194, 28514442, 33961781]; ZNF516 (IntAct) [PMID 28947780]; ZNF521 (IntAct/BioGRID) [PMID 26186194, 28514442, 33961781]; ZNF598 (BioGRID) [PMID 28685749]; ZNF750 (BioGRID) [PMID 25228645]; ZNF827 (IntAct/DIP/BioGRID) [PMID 25150861]; ZNRD2 (BioGRID) [PMID 37689310]; ZRANB1 (BioGRID) [PMID 35944360].
RBBP7 is in a complex with ACTL6A (CORUM) [PMID 11784859]; AEBP2 (IntAct) [PMID 14681455, 29348366, 33514705, 34680880]; ARID1A (CORUM) [PMID 11784859]; ARID4A (IntAct/CORUM) [PMID 11238380, 14559996, 14681455, 16387653, 20142042, 24189169 and 1 more]; ARID4B (IntAct/CORUM) [PMID 9702189, 9885572, 11238380, 11283269, 11784859, 12724404 and 6 more]; ASH2L (CORUM) [PMID 12670868]; BAZ1A (CORUM) [PMID 12198550]; BPTF (IntAct/CORUM) [PMID 14609955, 14681455, 15640247]; BRMS1 (IntAct/CORUM) [PMID 11238380, 14559996, 14581478, 14681455, 16387653, 20142042 and 2 more]; BRMS1L (IntAct/CORUM) [PMID 11238380, 14559996, 14681455, 16387653, 20142042, 24189169 and 1 more]; CHD3 (IntAct/CORUM) [PMID 11102443, 12198550, 12453419, 12493763, 14681455, 16428440 and 6 more]; CHD4 (IntAct/CORUM) [PMID 9790534, 9885572, 10444591, 11297506, 11756549, 12493763 and 10 more]; CPSF2 (CORUM) [PMID 12453419]; EED (IntAct/CORUM) [PMID 12435631, 14681455, 29348366, 33514705, 34680880, 35800061]; EFTUD2 (CORUM) [PMID 12453419]; EPOP (IntAct) [PMID 14681455, 33514705, 35800061]; EZH1 (IntAct) [PMID 14681455, 33514705, 34680880, 35800061]; EZH2 (IntAct/CORUM) [PMID 12435631, 14681455, 29348366, 33514705, 34680880, 35800061]; GATAD2A (IntAct/CORUM) [PMID 11102443, 14681455, 16428440, 21734722, 23340908, 23791785 and 3 more]; GATAD2B (IntAct/CORUM) [PMID 11297506, 11756549, 14681455, 16428440, 21734722, 23340908 and 4 more]; GSE1 (CORUM) [PMID 12493763]; GTF2I (CORUM) [PMID 12493763]; HCFC1 (CORUM) [PMID 12670868]; HDAC1 (IntAct/CORUM) [PMID 9150133, 9150135, 9651585, 9702189, 9790534, 9885572 and 28 more]; HDAC2 (IntAct/CORUM) [PMID 9150133, 9150135, 9651585, 9702189, 9790534, 9885572 and 29 more].
RBBP7 is in a complex with HMG20B (CORUM) [PMID 12493763]; HSP90AA1 (CORUM) [PMID 12670868]; HSPA4 (CORUM) [PMID 12670868]; HSPA5 (CORUM) [PMID 12670868]; HSPA8 (CORUM) [PMID 12670868]; ING1 (IntAct/CORUM) [PMID 11238380, 11784859, 14559996, 14681455, 20142042, 24189169 and 1 more]; ING2 (IntAct/CORUM) [PMID 11238380, 14559996, 14681455, 16387653, 20142042, 24189169 and 1 more]; JARID2 (IntAct) [PMID 14681455, 29348366, 33514705, 34680880]; KDM1A (CORUM) [PMID 11102443, 12453419, 12493763]; KMT2A (CORUM) [PMID 12453419]; LCOR (IntAct) [PMID 14681455, 33514705, 35800061]; MBD2 (IntAct/CORUM) [PMID 10444591, 11102443, 11297506, 11756549, 12198550, 14681455 and 7 more]; MBD3 (IntAct/CORUM) [PMID 9790534, 9885572, 10444591, 11102443, 11297506, 11756549 and 10 more]; MTA1 (IntAct/CORUM) [PMID 9885572, 12198550, 12493763, 12920132, 14681455, 16428440 and 6 more]; MTA2 (IntAct/CORUM) [PMID 9790534, 10444591, 11102443, 11297506, 11756549, 12198550 and 12 more]; MTA3 (IntAct/CORUM) [PMID 9885572, 14681455, 16428440, 21734722, 23340908, 23791785 and 3 more]; MTF2 (IntAct) [PMID 14681455, 33514705, 35800061]; OGT (IntAct/CORUM) [PMID 11238380, 12670868, 14559996, 14681455, 20142042, 24189169 and 1 more]; PHF1 (IntAct) [PMID 14681455, 33514705, 35800061]; PHF19 (IntAct) [PMID 14681455, 33514705, 35800061]; PHF21A (CORUM) [PMID 12493763]; RAD21 (CORUM) [PMID 12198550]; RAN (CORUM) [PMID 12453419]; RBBP4 (IntAct/CORUM) [PMID 9150133, 9150135, 9651585, 9702189, 9790534, 9885572 and 31 more]; RBBP5 (CORUM) [PMID 12453419].
RBBP7 is in a complex with RCOR1 (CORUM) [PMID 11102443, 12493763]; SAP130 (IntAct/CORUM) [PMID 9885572, 11238380, 12724404, 14559996, 14681455, 16387653 and 4 more]; SAP18 (CORUM) [PMID 9150135, 9651585, 11784859, 12453419, 16449650]; SAP25 (CORUM) [PMID 16449650]; SAP30 (IntAct/CORUM) [PMID 9150135, 9651585, 9702189, 9885572, 11238380, 11283269 and 12 more]; SAP30L (IntAct) [PMID 11238380, 14559996, 14681455, 20142042, 24189169, 33800128]; SETD1A (CORUM) [PMID 12670868]; SIN3A (IntAct/CORUM) [PMID 9150133, 9150135, 9651585, 9702189, 9885572, 11238380 and 15 more]; SIN3B (IntAct/CORUM) [PMID 11238380, 12670868, 14559996, 14581478, 14681455, 20142042 and 2 more]; SINHCAF (IntAct) [PMID 11238380, 14559996, 14681455, 20142042, 24189169, 33800128]; SMARCA1 (IntAct/CORUM) [PMID 14609955, 14681455, 15640247]; SMARCA2 (CORUM) [PMID 12453419]; SMARCA4 (CORUM) [PMID 11784859]; SMARCA5 (CORUM) [PMID 12198550, 12453419]; SMARCB1 (CORUM) [PMID 11784859, 12453419]; SMARCC1 (CORUM) [PMID 11784859, 12453419]; SMARCC2 (CORUM) [PMID 11784859, 12453419]; SMARCD1 (CORUM) [PMID 11784859]; SMC1A (CORUM) [PMID 12198550]; SMC3 (CORUM) [PMID 12198550]; SP1 (CORUM) [PMID 12670868]; STAG1 (CORUM) [PMID 12198550]; STAG2 (CORUM) [PMID 12198550]; SUDS3 (IntAct/CORUM) [PMID 11238380, 12670868, 12724404, 14559996, 14681455, 16387653 and 4 more]; SUZ12 (IntAct/CORUM) [PMID 12435631, 14681455, 29348366, 33514705, 34680880, 35800061].
RBBP7 is in a complex with SYMPK (CORUM) [PMID 12453419]; TAF1 (CORUM) [PMID 12453419]; TAF12 (CORUM) [PMID 12453419]; TAF6 (CORUM) [PMID 12453419]; TAF9 (CORUM) [PMID 12453419]; TBP (CORUM) [PMID 12453419]; TET1 (IntAct) [PMID 11238380, 14559996, 14681455, 20142042, 24189169, 33800128]; TWIST1 (CORUM) [PMID 20714342]; WDR5 (CORUM) [PMID 12453419, 12670868]; ZMYM2 (CORUM) [PMID 12493763]; ZMYM3 (CORUM) [PMID 12493763].